# voltage-gated potassium channel complex

Organism: Sus scrofa
Source: Gene Ontology annotations
Aspect: cellular component
Evidence codes: IBA biological aspect of ancestor; IEA electronic annotation; ISS sequence or structural similarity

A protein complex that forms a transmembrane channel through which potassium ions may cross a cell membrane in response to changes in membrane potential.

Genes annotated directly (4):
- KCNB1 (potassium voltage-gated channel subfamily B member 1): part of, IEA; IBA; ISS
- KCNE1 (potassium voltage-gated channel subfamily E regulatory subunit 1): part of, IBA; IEA | colocalizes with, ISS
- CTTN (cortactin): colocalizes with, IEA
- AMIGO1 (adhesion molecule with Ig like domain 1): colocalizes with, IBA; IEA

Genes annotated directly: part of, IBA; IEA (17):
KCNMB4, KCNMB2, KCNH1, LRRC38, KCNMB1, KCNMB3, KCNE5, KCNQ3, DPP10, LRRC55, KCNQ5, KCNE2, LRRC52, LRRC26, KCNIP3, KCNAB1, KCNH5

Genes annotated directly: part of, IEA; IBA (23):
KCNA1, KCNA10, KCNA3, KCNA4, KCNA6, KCNA7, KCNB2, KCNC1, KCNC2, KCNC3, KCNC4, KCND1, KCND2, KCNF1, KCNG1, KCNG2, KCNG3, KCNG4, KCNQ1, KCNS1, KCNS2, KCNV1, KCNV2

Genes annotated directly: part of, IBA (7):
LRRC3C, DPP6, KCNAB3, KCNIP1, LRRC3, KCNQ4, KCNE4

Genes annotated directly: part of, IEA (11):
AKAP9, KCNA2, KCNA5, KCND3, KCNH2, KCNJ2, KCNJ3, KCNJ5, KCNQ2, KCNS3, SLC5A3

Further genes annotated to more specific terms (6):
- KCNJ9 (potassium inwardly rectifying channel subfamily J member 9)
- KCNK1 (potassium two pore domain channel subfamily K member 1)
- HCN4 (hyperpolarization activated cyclic nucleotide gated potassium channel 4)
- HCN3 (hyperpolarization activated cyclic nucleotide gated potassium channel 3)
- HCN1 (hyperpolarization activated cyclic nucleotide gated potassium channel 1)
- HCN2 (hyperpolarization activated cyclic nucleotide gated potassium and sodium channel 2)

Identifier: GO:0008076
Synonyms: voltage gated potassium channel complex; voltage-dependent potassium channel complex; voltage-sensitive potassium channel complex
Parent terms: is a potassium channel complex; is a plasma membrane protein complex
Child terms with annotated genes: Kv4.2-KChIP2 channel complex (1); HCN channel complex (4); inward rectifier potassium channel complex (5)
